Relations of Homo sapiens PIK3CA in MSigDB transcription factor motif sets, through Pathway Commons

PIK3CA has its expression controlled by LHX3.